Transcription factor: TEAD1 (TEA domain transcription factor 1)
Species: Homo sapiens
Database: ChEA3, GTEx co-expression library
Content: the 300 genes whose expression follows the factor's most closely across GTEx samples

Co-expressed genes (300):
UBXN2A, SETD7, ZEB1, DMD, TAB2, SGCB, MAP3K20, PTPN14, ZNF354C, CSDE1, LAMC1, LAMA4, PARVA, LAMC1-AS1, VEZF1, PARD3B, SVIL, DNAJC13, FYCO1, MAP4K3, HOXC8, POPDC1, KCTD9, AMOTL1, MITF,
NID1, NXN, SEMA3C, KLHL20, SH3D19, ANO6, DIP2C, PBRM1, DHX29, DAG1, STARD13, STAG1, RRP15, ICE1, SMAD4, MTX3, IPO7, CLMP, HIPK3, ABCC9, PYGO1, CFL2, PCGF6, UBE3C, WBP4,
BNC2, UACA, KPNA4, ZCCHC4, COPZ2, PLEC, LATS2, UBE3A, NRP2, COPS2, FERMT2, UNC119, CUL5, NFE2L1, DET1, CRYBG3, RAP2C-AS1, HOXC9, TTC21B, ERCC6L2, AMOTL2, ZZZ3, HSPG2, ZFHX4, SEC23A,
EEA1, PRIMPOL, PRXL2C, CUL4A, VGLL3, CCDC127, SYNPO2, CAV1, EHBP1, PAIP1, TTC23, NEXN, AP4E1, HYCC1, KPNA3, SYDE2, FAM20B, GJC1, SMARCE1, ZBTB8A, SOCS6, ZNF501, ZNF644, KITLG, PHLDA3,
VCL, MAVS, YTHDF3, DDX19A, ATP6AP1, RASSF8, HOXC6, ZXDA, CTF1, DTWD1, FAT4, ALKBH8, PDZRN3, HCG11, HOXA10, STRN3, KIF13A, NEK9, CALU, USP9X, CAPN7, DDX41, RRAS2, HYKK, ZNF322,
EML1, TRAPPC14, ZSCAN21, PLCD4, NAA50, CASP8AP2, FHL1, BCAR3, COL5A2, WDR70, STON1, ZNF106, SYNC, EVC, HEATR5A, GEMIN5, NUBPL, FBXO30, KRR1, AHNAK, PXDN, HCFC2, NFIC, DNAAF5, EHD2,
PCDH18, FSTL1, LAMB1, ITGB1, HOXC-AS2, RAB4B, KLHL27, EML2, MBTPS2, E2F6, MKLN1, FYTTD1, IRS1, CACNA2D1, NEDD1, FASTKD2, NID2, EIF2AK4, TNPO1, RNF44, PIK3R1, ACVR1, BOD1, HOXC10, MID2,
SBF2, UBE2Q2, SUCLG2-DT, OTUB1, USP24, CAVIN1, ZFYVE27, PSME3IP1, GDNF, RDH14, PRKD3, RNASEH1, TSLIG3C, SRFBP1, TRIM32, SSPN, ANTXR2, FILIP1, NUP133, BAG2, FCHO1, WWP1, MTAP, KANK2, FEZ2,
LINC02268, EVL, MYO1C, ATP6V0B, CLCC1, DDR2, ZNF197, ZNF629, FOXP2, USP14, HOXC5, CNBP, SYDE1, AIDA, PRKAB2, TOR1AIP1, TENM3, PTK2B, PCDHGB3, USP34, ZNF343, PRKAA2, PCDHGB4, EPM2A, KLHL29,
ZFX, ABRAXAS1, BMPR1A, USP53, CHD9, ARHGAP10, UTP11, BICC1, UBR1, HSPB6, KLF9, DGKQ, HMGN3-AS1, OLFML3, POPDC1-AS1, GOPC, RIOK2, SNX13, AXL, SMAD5, SORBS1, DLST, LINC01376, AFAP1, KIF21B,
ZNF639, UBE3B, BRD3, CORO1C, WNT9A, TRPM2, NRIP1, CLIP1, AIMP1, USP46-DT, CDC42EP3, TSEN2, IQCH-AS1, RAB12, FOXO1, ZNF805, KATNAL1, PRKCZ, PPP2R3A, FGF2, THRAP3, SLC2A4, PCDHGA7, PPP1R9B, TMEM64,
UBR3, SEC24B, TOR2A, RAB23, CYP2U1, MNAT1, HECTD1, SIX1, RYK, TSR1, PTCD2, SEPTIN10, RAB3GAP1, NAA30, TUBB6, DNAJC5, ASB2, ZNF383, FRMD3, PEX16, CDV3, TMEM9B-AS1, ZNF70, RC3H2, RAD1
